nucleotide-excision repair
Schizosaccharomyces pombe, Gene Ontology annotations

A DNA repair process in which a small region of the strand surrounding the damage is removed from the DNA helix as an oligonucleotide. The small gap left in the DNA helix is filled in by the sequential action of DNA polymerase and DNA ligase. Nucleotide excision repair recognizes a wide range of substrates, including damage caused by UV irradiation (pyrimidine dimers and 6-4 photoproducts) and chemicals (intrastrand cross-links and bulky adducts).

Identifier: GO:0006289
Synonyms: NER; pyrimidine-dimer repair, DNA damage excision
Parent terms: is a DNA repair
Child terms with annotated genes: nucleotide-excision repair, DNA damage recognition (1); pyrimidine dimer repair by nucleotide-excision repair (1); transcription-coupled nucleotide-excision repair (10); nucleotide-excision repair, preincision complex assembly (1); nucleotide-excision repair, DNA gap filling (4); global genome nucleotide-excision repair (1); nucleotide-excision repair involved in interstrand cross-link repair (5)
Aspect: biological process
Evidence codes: EXP inferred from experiment; IBA biological aspect of ancestor; IEA electronic annotation; IGI genetic interaction; IMP mutant phenotype; IPI physical interaction; ISO sequence orthology; ISS sequence or structural similarity

Genes annotated directly (21):
- pmh1 (transcription factor TFIIK complex ubiquitin-protein ligase E3 subunit, Pmh1): involved in, IEA; ISO
- tfb1 (transcription factor TFIIH complex subunit Tfb1): involved in, IEA; ISO; IBA
- uve1 (endonuclease Uve1): involved in, IEA
- rhp42 (DNA repair protein Rhp42): involved in, IGI with rhp41 PMID:12807767; IEA; IBA
- hrq1 (RecQ type DNA helicase Hrq1): involved in, IMP PMID:22064477; IPI with rhp14 PMID:22064477; IBA; IEA
- tfb4 (transcription factor TFIIH complex subunit Tfb4): involved in, IEA; IBA
- ptr8 (transcription factor TFIIH complex ERCC-3 subunit Ptr8): involved in, IEA
- rad8 (ATP-dependent chromatin remodeller/ubiquitin-protein ligase E3 Rad8): involved in, IMP PMID:8709952
- rad16 (DNA repair endonuclease XPF): involved in, IGI with rad13 PMID:8709952
- rhp16 (ATP-dependent helicase): involved in, IMP PMID:10446227; IBA; IEA
- rhp23 (UV excision repair protein rhp23): involved in, IMP PMID:10652237; IEA
- rad15 (transcription factor TFIIH complex subunit Rad15): involved in, IGI with SGD:S000000973 PMID:1534406; IEA; IBA
- tfb5 (transcription factor TFIIH complex subunit Tfb5): involved in, IEA
- rhp1602 (DNA translocase Rhp16b): involved in, ISO
- cdc17 (ATP-dependent DNA replication ligase Cdc17): involved in, ISS
- tfb2 (transcription factor TFIIH complex subunit Tfb2): involved in, IEA; IBA
- rad13 (DNA repair nuclease Rad13): involved in, IGI with rad16 PMID:8709952; IEA; IBA
- ssl1 (transcription factor TFIIH complex subunit Ssl1): involved in, IEA; IBA
- rhp14 (DNA repair protein): involved in, IGI with swi10 PMID:11408483; IEA
- rhp41 (DNA repair protein Rhp41): involved in, IGI with rhp42 PMID:12807767; IEA; IBA
- rhp7 (DNA repair protein): involved in, IMP PMID:10446227; IBA

Genes annotated directly: involved in, IBA (7):
hus1, ssb1, pof5, swi10, nth1, ssb2, ssb3

Shown not to apply (2):
- mag2 (DNA-3-methyladenine glycosylase Mag2): involved in, EXP PMID:23245849
- set9 (histone lysine H4-K20 methyltransferase Set9): involved in, EXP PMID:15550243

Further genes annotated to more specific terms (14):
atl1, cdc20, cdc27, cdc6, ckn1, cul4, ddb1, lig4, mug51, pso2, rhp26, rpb9, SPOM_SPAC1B3.02C, wdr21
